Organism: Homo sapiens
Source: MSigDB 2026.2.Hs, GO biological process

Members (6):
CYBB, EGLN1, MIR210, PDK1, PDK3, RWDD3

Gene set: GOBP_HYPOXIA_INDUCIBLE_FACTOR_1ALPHA_SIGNALING_PATHWAY
hypoxia-inducible factor-1alpha signaling pathway
Exact source: GO:0097411
